Set: PMC3226433-1756-8935-4-20-S1.XLS-Table S5 Miz-1 KD Gene Exp chan-Genes Up-Regulated In Miz-1 KD hESC
Species: Homo sapiens
Database: Enrichr library Rummagene signatures
Study: PMC3226433
Set type: gene sets mined from supplementary tables of open-access papers
Resource: https://rummagene.com/

Labelled up (964):
AATF, ABCE1, ABCF1, ABRACL, ABRAXAS1, ACBD3, ACBD6, ACTR6, ADAMTS19, AGK, AHCY, AHR, AK2, AKIRIN1, AKNA, AKR7A2, AKR7A3, AKR7L, ALDH3A2, ALDOA, ALDOC, ALG13, ALG5, ALG6, ALKBH5,
ALKBH6, ALPG, ALPI, ALPP, ALYREF, AMD1, ANAPC11, ANAPC13, ANKRD9, ANP32B, AP1M1, APEX2, API5, APMAP, APOC1, ARF1, ARF3, ARGLU1, ARHGEF10, ARL2, ARL2BP, ARPC1A, ASPSCR1, ASXL2, ATF6,
ATG14, ATIC, ATOX1, ATP23, ATP5F1A, ATP5F1C, ATP5ME, ATP5PB, ATP6AP2, ATP6V0E2, ATP6V1F, AUTS2, AVEN, AVPI1, AXIN2, B4GALT5, B4GALT7, BCCIP, BCKDK, BEX1, BEX2, BEX4, BLOC1S4, BLOC1S6, BOP1,
BRAT1, BRD2, BSDC1, BTBD6, BUB1, BUD23, BUD31, BYSL, BZW2, C1QBP, CABLES1, CAMLG, CAPN1, CARHSP1, CBS, CCBE1, CCDC137, CCDC59, CCDC86, CCDC90B, CCNA2, CCNC, CCND1, CCND2, CCND3,
CCT2, CCT6A, CCT8, CD9, CDAN1, CDC20, CDC23, CDC26, CDC5L, CDC7, CDCA3, CDCA7, CDCA7L, CDK4, CDK5, CDK9, CDT1, CENPN, CENPU, CENPW, CES2, CETN2, CFAP20, CGRRF1, CHAF1A,
CHAF1B, CHCHD1, CHD1, CHD7, CHST7, CHSY1, CHTF18, CHTOP, CIAO1, CIAO2A, CIRBP, CISD1, CKMT1A, CKMT1B, CLDN6, CLDND1, CLIC1, CMBL, CMC2, CMTM3, CMTR1, CNPY2, CNTNAP2, COL4A1, COL6A1,
COMT, COPRS, COPS3, COQ10B, COTL1, COX10, COX20, COX7A2L, CPD, CPNE3, CPOX, CPXM1, CRABP2, CREB3L2, CRIPT, CSTF2, CTDSP2, CTSC, CTSL, CTSV, CYB5R3, CYBA, DCAF7, DCAKD, DCBLD2,
DCLK1, DCTPP1, DCXR, DDOST, DDRGK1, DDX1, DDX21, DDX23, DDX28, DDX47, DDX5, DDX55, DEDD2, DERA, DEXI, DGCR6, DGCR6L, DGUOK, DHCR24, DHRS7, DHRS7B, DHX38, DIPK2A, DIS3L, DNAAF2,
DNAJC28, DNAJC7, DNAJC9, DNTTIP1, DPF2, DPM1, DPP9, DRG1, DTD1, DUS3L, DUSP12, DUSP19, DUSP6, E2F3, E4F1, EBNA1BP2, EBPL, ECHS1, ECT2, EEF1G, EGLN2, EIF1B, EIF2B5, EIF3B, EIF3G,
EIF3H, EIF3K, EIF4A3, EIF4B, EIF4H, EIPR1, EMC6, EML4, ENOPH1, EPN1, EPRS1, ESYT1, ETF1, ETFRF1, EXOSC6, EXOSC9, F2RL1, FADD, FAM171A1, FAM174B, FAM241B, FAM32A, FAM3A, FANCG, FARSA,
FASTKD1, FAT3, FBL, FBXL12, FBXW4, FDPS, FEM1A, FH, FIBP, FKBP11, FKBP3, FKBP4, FLII, FLOT1, FLOT2, FMC1, FMC1-LUC7L2, FSCN1, FST, FUNDC1, FXYD5, FZD2, GAL, GALK1, GANAB,
GAR1, GATB, GDI2, GFPT2, GINS3, GINS4, GJA1, GJC1, GLG1, GLIPR1L1, GLRX, GLRX3, GLUD1, GLUD2, GLYR1, GMDS, GNG5, GNG5B, GNL2, GNPDA1, GORASP2, GPHRA, GPHRB, GPI, GPN1,
GPS1, GPS2, GRHPR, GRPEL1, GRTP1, GRWD1, GSTM1, GSTM5, GSTO1, GSTO2, GTF3A, GTPBP6, GUK1, GUSB, GYG1, GYPC, H2AC20, HACD1, HACD4, HARS1, HARS2, HAT1, HAUS4, HAUS7, HAX1,
HCFC1, HCFC1R1, HDDC2, HDGF, HDGFL3, HDHD2, HEATR1, HEBP2, HGS, HIC2, HILPDA, HINT2, HMGB2, HMGCS1, HNRNPA1, HNRNPA1L2, HNRNPA1L3, HNRNPA3, HNRNPH1, HNRNPK, HNRNPL, HNRNPLL, HNRNPM, HNRNPUL2, HSBP1,
HSD17B4, HSPA14, HSPA1B, HSPB1, HSPE1, HTATIP2, ID3, IDH1, IDO1, IER3IP1, IFITM1, IFITM2, IFITM3, IFNGR2, IGDCC3, IGF2BP2, IGF2BP3, IGF2R, IL17RD, IMPA2, INO80C, INTS15, INTS9, IRAK1, IRF3,
ISOC1, ITGAE, JAM3, JMJD8, KANSL2, KHDC4, KHDRBS1, KHDRBS3, KHSRP, KIF11, KIF20A, KLHL9, KNTC1, KRTCAP2, KRTCAP3, LANCL1, LAPTM4A, LAPTM4B, LAS1L, LDB2, LDHB, LDLR, LIN28A, LLGL1, LMOD3,
LPAR2, LPCAT1, LRRC42, LRRC47, LSM14A, LSM2, LSM3, LSM5, LTA4H, LY6E, MACROH2A1, MACROH2A2, MAEA, MAGT1, MALSU1, MAP4K2, MAPRE1, MBD4, MCM6, MCM8, MCRIP1, MCRS1, MCUR1, MED1, MED10,
MED28, MED29, MED6, METAP2, METTL21A, METTL3, METTL5, MICU2, MIDN, MINDY1, MIS12, MIS18BP1, MLLT11, MMADHC, MND1, MOB1A, MRPL13, MRPL14, MRPL19, MRPL22, MRPL23, MRPL36, MRPL38, MRPL41, MRPL45,
MRPL50, MRPL52, MRPL58, MRPS10, MRPS12, MRPS15, MRPS16, MRPS17, MRPS2, MRPS22, MRPS24, MRPS9, MRTO4, MSH3, MSH6, MSMO1, MSRB1, MSRB2, MT1X, MT2A, MTA1, MTA2, MTA3, MTDH, MTFP1,
MTIF3, MTREX, MYDGF, MYG1, MYO10, MZT1, NAA10, NACA, NAP1L3, NARS2, NAT10, NAXE, NCAPD2, NCLN, NCSTN, NDN, NDUFA11, NDUFA12, NDUFA3, NDUFA6, NDUFA7, NDUFA9, NDUFAF2, NDUFB10, NDUFB11,
NDUFB6, NDUFB9, NDUFC1, NDUFS7, NDUFS8, NENF, NFE2L1, NHSL3, NINJ1, NIP7, NIPSNAP1, NMB, NME4, NOCT, NOL11, NOP16, NOTCH3, NPM3, NPRL2, NQO2, NRDC, NSA2, NSDHL, NT5C, NUCKS1,
NUDT5, NUP160, NUP188, NUP205, NUP54, NUP62, NUTF2, NXN, NXT1, OARD1, OAT, OCIAD1, OLFML3, OXA1L, OXLD1, P3H2, P3H4, P4HB, PAF1, PAGR1, PAK4, PAN3, PARK7, PARL, PARP1,
PAXIP1, PBDC1, PBX2, PCBP1, PCCA, PCID2, PCNX4, PDHB, PDHX, PDLIM1, PEBP1, PEDS1, PEDS1-UBE2V1, PELI1, PEMT, PERP, PES1, PEX19, PFDN5, PFDN6, PFKM, PGAM1, PGAM4, PGD, PGM1,
PHF23, PHF5A, PIGK, PIGP, PIGU, PIH1D1, PIM1, PIN1, PINK1, PIP4K2B, PIR, PLAU, PLEKHO1, PLIN5, PLOD1, PMEL, PMPCA, PMPCB, PNN, PNPT1, POLB, POLE, POLE3, POLR2J, POLR2J2,
POLR2J3, POLR3GL, POLR3K, POM121, POM121B, POM121C, POP7, PPCS, PPM1H, PPP1CB, PPP1R11, PPP1R2, PPP1R2B, PPP1R2P1, PPP1R35, PPP1R7, PPT1, PRDX2, PRDX3, PRDX5, PRDX6, PREP, PRKCA, PRMT3, PRORP,
PRPS1, PRR14, PRR32, PRSS8, PSAP, PSMA4, PSMA6, PSMB10, PSMB6, PSMC2, PSMD1, PSMD2, PSMD6, PSMD8, PSMG1, PTMA, PTMS, PTOV1, PTRHD1, PTTG1, PTTG2, PTTG3P, QPRT, QRFPR, QTRT1,
R3HCC1, RAB11A, RAB13, RAB1A, RAB25, RAB2B, RAB38, RAB3GAP1, RAB3IP, RAB9A, RABGGTB, RALB, RAP2A, RBBP7, RBM14, RBM14-RBM4, RBM17, RBMX, RBP1, RCC2, RCOR2, RDH11, RDH14, REEP2, RFWD3,
RGMA, RHBDF1, RHOA, RHOT2, RILPL1, RING1, RMI2, RNASET2, RND2, RNF122, RNF123, RNF5, RNFT2, ROCK2, ROMO1, RPAIN, RPL13, RPL14, RPL21, RPL23, RPL7A, RPL7L1, RPL8, RPN1, RPN2,
RPP21, RPS15, RPS18, RPS19BP1, RPS23, RPS3, RPUSD3, RRBP1, RRM1, RRP15, RRP7A, RRP7BP, RSL1D1, RSL24D1, RTF2, RTN4IP1, RTRAF, RWDD1, SAC3D1, SALL2, SALL4, SAMM50, SAT2, SBF1, SCARB2,
SCO1, SCOC, SCYL1, SDF2, SDHAF2, SDHD, SEC11C, SEC13, SEC22B, SELENOM, SELENOW, SEMA6A, SERP1, SERPINB1, SERPINE2, SET, SETSIP, SF3A3, SF3B2, SF3B3, SF3B4, SFRP1, SFRP2, SGCE, SH3D19,
SHISA2, SHPK, SINHCAF, SKP2, SLBP, SLC25A1, SLC25A38, SLC2A14, SLC2A3, SLC30A9, SLC33A2, SLC35A1, SLC35A3, SLC35E1, SLC37A4, SLC38A5, SLC49A4, SLC5A6, SLC66A2, SLC75A1, SMARCA4, SMARCAD1, SMARCB1, SMARCE1, SMCO4,
SMG5, SMIM19, SMIM7, SMUG1, SNAPC2, SNAPIN, SNF8, SNRNP25, SNRNP70, SNRPA, SNRPA1, SNRPB, SNRPC, SOCS2, SOX13, SOX4, SP1, SPHK2, SPTLC1, SRP72, SRP9, SRPK1, SSBP1, SSR1, SSR4,
SSTR2, STIL, STIP1, STMN3, STN1, STRADB, STRAP, STRN3, SUB1, SUCLA2, SUCLG1, SUV39H1, SVBP, SYNE4, SZRD1, TAF5, TAMM41, TBC1D16, TBCA, TCF25, TCP1, TDP1, TDRD1, TEDC2, TENT5B,
TET1, TFB1M, TFCP2, TGOLN2, THAP12, THOP1, TIGD5, TIMCC, TIMELESS, TIMM10, TIMM17B, TIMM21, TIMM9, TIMP1, TIPIN, TLCD5, TM2D3, TM9SF2, TMBIM6, TMED1, TMED3, TMED9, TMEM106A, TMEM115, TMEM131,
TMEM141, TMEM14B, TMEM14C, TMEM14DP, TMEM14EP, TMEM158, TMEM160, TMEM165, TMEM17, TMEM205, TMEM209, TMEM256, TMEM39B, TMEM47, TMEM69, TMEM9, TMEM98, TMSB15A, TNC, TNS3, TOB2, TOMM22, TOP3B, TOPBP1, TOR1A,
TP53, TP53I13, TPI1, TPM4, TRAP1, TRAPPC2L, TRAPPC6A, TRMT112, TRNP1, TSEN15, TSKU, TSPAN17, TSPAN3, TST, TTC1, TTC27, TTLL12, TUBB2A, TUBB2B, TXLNG, TYW3, U2AF1, UBE2F, UBE2I, UBLCP1,
UCHL3, UFC1, UNK, UQCRFS1, UQCRFS1P1, URM1, UROD, USP11, USP49, USP5, UTP4, UTP6, VAMP8, VASN, VDAC1, VPS35, VPS72, VRK1, VSNL1, WBP1, WBP2, WDFY1, WDR18, WDR43, WDR54,
WDR83OS, WSB2, XPO1, XPO6, XRCC5, XXYLT1, XYLT2, YAE1, YARS1, YARS2, YBX2, YIPF1, YIPF3, YTHDF2, ZBED5, ZC3H15, ZC3H3, ZC3H4, ZC3HAV1, ZFAND2B, ZFP36L1, ZMAT3, ZMIZ1, ZMYND19, ZNF428,
ZNF486, ZNF506, ZNF512, ZNF593, ZNF622, ZNF679, ZNF722, ZNF735, ZNF770, ZNF787, ZNHIT1, ZRANB2, ZSCAN18, ZW10
